# EF hand Ca bd

Organism: Homo sapiens
Source: Enrichr library Pfam InterPro Domains
Set type: genes whose proteins contain a domain or belong to a family
Resource: ftp://ftp.ebi.ac.uk/pub/databases/interpro/

Genes (165):
ACTN1, ACTN2, ACTN3, ACTN4, CABP1, CABP2, CABP4, CABP5, CABP7, CALB1, CALB2, CALM3, CALML3, CALML4, CALML5, CALML6, CALN1, CALU, CAPN1, CAPN11, CAPN2, CAPN3, CAPN9, CAPNS1, CAPNS2,
CAPS, CAPS2, CAPSL, CETN1, CETN2, CETN3, CHP2, CIB1, CIB2, CIB3, CIB4, CLEC18C, CLXN, CRACR2A, CRACR2B, CRNN, DGKA, DGKB, DRC8, DST, DUOX1, DUOX2, EFCAB11, EFCAB6, EFCAB7,
EFCAB9, EFHB, EFHC1, EFHD1, EFHD2, EPS15, EPS15L1, FKBP10, FKBP14, FKBP9, FLG2, FSTL1, FSTL5, GCA, GPD2, GUCA1A, GUCA1B, GUCA1C, HPCA, HPCAL1, HPCAL4, IPR002048, ITSN1, ITSN2, KCNIP1,
KCNIP2, KCNIP3, KCNIP4, LCP1, LPCAT1, LPCAT2, MACF1, MICU1, MICU2, MICU3, MRLC2, MYL1, MYL10, MYL11, MYL2, MYL5, MYL6, MYL6B, MYL7, MYL9, NCALD, NCS1, NECAB1, NECAB2, NECAB3,
NIN, NOX5, NUCB1, NUCB2, OCM, PDCD6, PEF1, PKD2, PLCD1, PLCD4, PLCH1, PLCH2, PLS1, PLS3, PPEF1, PPEF2, PPP3R1, PPP3R2, PRKCSH, PVALB, RAB11FIP3, RASEF, RASGRP1, RASGRP2, RASGRP3,
RCN1, RCN2, RCN3, RCVRN, REPS1, RHBDL3, RHOT1, RHOT2, RHOV, RP4-691N24.1, RPTN, RYR3, S100A1, S100A11, S100A12, S100A6, S100A8, S100A9, S100B, S100G, S100Z, SCGN, SDF4, SLC25A12, SLC25A13,
SLC25A23, SLC25A24, SLC25A25, SPATA21, SPTA1, SPTAN1, SRI, TBC1D9, TBC1D9B, TESC, TNNC1, TNNC2, USP32, VSNL1, ZZEF1
